Organism: Caenorhabditis elegans
Source: WormEnrichr library Coexpression Predicted GO Biological Process 2018
Set type: genes predicted for the term from their co-expression with genes already linked to it

Genes (200):
kin-36, unc-47, clip-1, hda-4, unc-9, unc-6, che-12, rimb-1, egl-30, slo-2, kin-2, unc-86, aat-5, mapk-15, unc-43, lgc-56, unc-2, cccp-1, unc-58, plx-2, unc-73, amt-3, sup-37, mgl-2, unc-10,
gar-1, pdfr-1, unc-49, toca-1, egl-44, kcc-2, trp-1, cfi-1, let-756, ldb-1, pde-3, camt-1, kin-1, syg-1, B0198.3, lgc-39, sad-1, cha-1, tag-180, nlg-1, dyc-1, rei-2, dgk-1, unc-83, unc-51,
egl-2, dyn-1, lin-2, daf-19, snt-4, olrn-1, svh-5, jac-1, Y67D8C.9, F21D12.3, mec-1, unc-31, kin-29, acy-1, gnrr-4, unc-103, gbb-1, zag-1, egl-19, sma-9, rgs-1, trk-1, klc-2, trp-2, egl-8,
tom-1, rga-6, ckk-1, ida-1, rpm-1, gpa-7, ftt-2, hlb-1, dop-5, madd-4, sbt-1, mig-10, gpb-1, zfp-1, tpa-1, pde-4, dep-1, unc-104, egl-21, uig-1, lin-14, frm-3, rab-3, gar-3, tyra-3,
aex-3, asd-2, lrch-1, slo-1, rbf-1, snt-1, vab-3, unc-44, efn-2, eat-4, unc-36, saeg-1, abts-3, hif-1, unc-14, gar-2, lin-59, unc-80, atgp-1, unc-53, dop-1, dpy-23, bug-1, exc-7, nca-2,
sol-1, avr-14, ptp-3, sup-12, mgl-3, lgc-46, ccb-1, madd-2, unc-7, apa-2, cal-4, tmc-1, cca-1, egl-10, unc-64, gid-2, daf-3, lad-2, pde-1, apl-1, soc-2, gbb-2, daf-5, tbc-16, sem-4,
ptl-1, plc-1, marc-5, sta-1, shn-1, F10E7.9, sng-1, gpcp-1, unc-17, unc-77, klu-1, qui-1, ttx-1, jnk-1, zfh-2, spc-1, ncx-4, lin-17, M03C11.1, jph-1, ckr-2, K09E9.4, dop-2, ist-1, cpna-5,
cmk-1, cab-1, zoo-1, cdka-1, dlk-1, dsh-1, nlp-14, exc-5, tax-6, unc-79, pry-1, jmjd-3.1, unc-41, ubc-17, glr-5, egl-15, glc-3, cdk-14, unc-18, unc-70, hlh-30, acy-2, unc-13, acy-3, syd-1

Set: regulation of transforming growth factor beta receptor signaling pathway (GO:0017015)
